# MP_ABSENT_EMBRYONIC_EPIBLAST

Organism: Mus musculus
Source: MSigDB 2026.2.Mm, Mammalian Phenotype Ontology

absence of the transient structure derived from the inner cell mass which lies above the hypoblast; the epiblast tissue gives rise to the three primary germ layers (ectoderm, definitive endoderm, and mesoderm) and to the extraembryonic mesoderm of the visceral yolk sac, the allantois, and the amnion

Members (14):
Cxxc1, Taf10, Gm20517, Dctn6, Med28, Nanog, Kif16b, Lin9, Uba3, Cdc42, Txnrd1, Sox2, Nbn, Gtf2i

Exact source: MP:0011184
